hereditary spastic paraplegia 80
Homo sapiens, Rat Genome Database disease ontology annotations

A hereditary spastic paraplegia characterized by juvenile-onset of progressive spasticity and hyperreflexia affecting mainly the lower limbs that has material basis in heterozygous mutation in the UBAP1 gene on chromosome 9p13.3.

Identifier: DOID:0112341
Synonyms: autosomal dominant spastic paraplegia 80; SPG80; UBAP1-related condition
Parent terms: is a autosomal dominant disease; is a hereditary spastic paraplegia
Evidence codes: IAGP association of genotype and phenotype; ISS sequence or structural similarity

Genes annotated directly (1):
- UBAP1 (ubiquitin associated protein 1): IAGP from ClinVar; IAGP from OMIM; IAGP from ClinVar PMID:25741868; 3 more
